Organism: Candida tropicalis MYA-3404
Source: Gene Ontology annotations
Aspect: cellular component
Evidence codes: IEA electronic annotation

Genes annotated directly (1):
- TSR1 (Tsr1p): part of, IEA

GO term: 90S preribosome
A large ribonucleoprotein complex considered to be the earliest preribosomal complex. In S. cerevisiae, it has a size of 90S and consists of the 35S pre-rRNA, early-associating ribosomal proteins most of which are part of the small ribosomal subunit, the U3 snoRNA and associated proteins.
Identifier: GO:0030686
Parent terms: is a preribosome
